# endoribonuclease inhibitor activity

Organism: Escherichia coli K-12
Source: Gene Ontology annotations
Aspect: molecular function
Evidence codes: IDA direct assay; IEA electronic annotation

Binds to and stops, prevents or reduces the activity of endoribonuclease.

Genes annotated directly (4):
- rraA (ribonuclease E inhibitor protein A): enables, IEA
- rraB (ribonuclease E inhibitor protein B): enables, IDA PMID:16771842; IEA
- ymdB (2'-O-acetyl-ADP-ribose deacetylase, regulator of RNase III activity): enables, IDA PMID:19141481
- rplD (50S ribosomal subunit protein L4): enables, IDA PMID:19144914

Identifier: GO:0060698
Parent terms: is a ribonuclease inhibitor activity
